Organism: Homo sapiens
Source: Harmonizome dataset OMIM Gene-Disease Associations
Set type: phenotype
Association: gene-phenotype associations by literature evidence for phenotype-causing gene mutations
Measurement: association by literature curation

Genes (1):
LPSA

Gene list: liposarcoma
A malignant lipomatous neoplasm that arises in fat cells in deep soft tissue retroperitoneum.. A malignant tumor derived from primitive or embryonal lipoblastic cells. It may be composed of well-differentiated fat cells or may be dedifferentiated: myxoid (LIPOSARCOMA, MYXOID), round-celled, or pleomorphic, usually in association with a rich network of capillaries. Recurrences are common and dedifferentiated liposarcomas metastasize to the lungs or serosal surfaces. (From Dorland, 27th ed; Stedman, 25th ed)|A usually painless malignant tumor that arises from adipose tissue. Microscopically, it may contain a spectrum of neoplastic adipocytes ranging from lipoblasts to pleomorphic malignant adipocytes. Representative morphologic variants include: well differentiated, dedifferentiated, pleomorphic, and myxoid/round cell liposarcoma. The metastatic potential is higher in less differentiated tumors. (Experimental Factor Ontology, EFO_0000569)
